GO term: phosphate transmembrane transporter activity
Species: Mus musculus
Database: Gene Ontology annotations
Description: Enables the transfer of phosphate ions from one side of a membrane to the other, up its concentration gradient. The transporter binds the solute and undergoes a series of conformational changes. Transport works equally well in either direction and is driven by a chemiosmotic source of energy. Secondary active transporters include symporters and antiporters.
Identifier: GO:0005315
Synonyms: inorganic phosphate transmembrane transporter activity
Parent terms: is a secondary active transmembrane transporter activity
Child terms with annotated genes: sodium:phosphate symporter activity (12); organophosphate:phosphate antiporter activity (7); phosphate:proton symporter activity (1); phosphate ion uniporter activity (2)
Aspect: molecular function
Evidence codes: IBA biological aspect of ancestor; IEA electronic annotation; ISO sequence orthology; ISS sequence or structural similarity

Genes annotated directly (7):
- Ank (progressive ankylosis): enables, IEA; IBA; ISO
- Slc17a1 (solute carrier family 17 (sodium phosphate), member 1): enables, IEA
- Slc20a1 (solute carrier family 20, member 1): enables, IEA
- Slc20a2 (solute carrier family 20, member 2): enables, IEA
- Slc25a10 (solute carrier family 25 (mitochondrial carrier, dicarboxylate transporter), member 10): enables, ISO
- Slc25a3 (solute carrier family 25 (mitochondrial carrier, phosphate carrier), member 3): enables, IEA; IBA
- Xpr1 (xenotropic and polytropic retrovirus receptor 1): enables, ISS; IBA; IEA; ISO

Further genes annotated to more specific terms (17):
- Slc17a2 (solute carrier family 17 (sodium phosphate), member 2)
- Slc17a3 (solute carrier family 17 (sodium phosphate), member 3)
- Slc17a4 (solute carrier family 17 (sodium phosphate), member 4)
- Slc17a6 (solute carrier family 17 (sodium-dependent inorganic phosphate cotransporter), member 6)
- Slc17a7 (solute carrier family 17 (sodium-dependent inorganic phosphate cotransporter), member 7)
- Slc17a8 (solute carrier family 17 (sodium-dependent inorganic phosphate cotransporter), member 8)
- Slc25a23 (solute carrier family 25 (mitochondrial carrier; phosphate carrier), member 23)
- Slc25a24 (solute carrier family 25 (mitochondrial carrier, phosphate carrier), member 24)
- Slc25a25 (solute carrier family 25 (mitochondrial carrier, phosphate carrier), member 25)
- Slc25a41 (solute carrier family 25, member 41)
- Slc34a1 (solute carrier family 34 (sodium phosphate), member 1)
- Slc34a2 (solute carrier family 34 (sodium phosphate), member 2)
- Slc34a3 (solute carrier family 34 (sodium phosphate), member 3)
- Slc37a1 (solute carrier family 37 (glycerol-3-phosphate transporter), member 1)
- Slc37a2 (solute carrier family 37 (glycerol-3-phosphate transporter), member 2)
- Slc37a4 (solute carrier family 37 (glucose-6-phosphate transporter), member 4)
- Ucp2 (uncoupling protein 2 (mitochondrial, proton carrier))
